Set: RFC5
Species: Homo sapiens
Database: Enrichr library BioPlex 2017
Set type: proteins that physically interact with the named protein or belong to its complex
Resource: http://bioplex.hms.harvard.edu/

Genes (11):
ATAD5, CHTF18, CHTF8, DSCC1, IL13RA2, RAD17, RB1, RFC1, RFC2, RFC3, RFC4
